# HES4 (hes family bHLH transcription factor 4)

Organism: Homo sapiens
Source: TFLink, small- and large-scale evidence

Targets (536):
CLIP1, HEMK2, LTBR, TRAF6, KMT2B, GANC, TMED1, ANAPC5, ERCC1, CIPC, HAGH, DERL1, CYP20A1, RPS20, SUPT5H, CDKN3, PER1, ZC3H4, DDX39A, LIAS, RIC8B, VAMP1, GABPB1, COQ8A, PLGRKT,
MAIP1, POC5, USP35, MYG1, GLI1, TSLIG1, MST1, VPS26B, MVB12A, PLOD3, RPS16, NSA2, EIF2B5, CDC20, CDKL3, PARPBP, LTA4H, MRPL13, LGMN, PROCR, IWS1, TTC23L, MICOS13, ZNF184, GFM1,
HSD11B1L, GATAD2A, SYNGR4, PRH1, YWHAQ, UNG, CAPG, EEF1A1, DXO, PPP2R1A, USP42, LZTFL1, PPP1R21, ARRDC4, COQ10B, VMAC, ATXN2L, ZFP91, CXXC1, RRM2, AP3B1, LYSMD3, CLSTN1, ZHX1-C8orf76, UBE2B,
MRPL35, HSP90B1, ARHGEF37, PPP2CA, TEX14, MSMP, TUBB, ZNF774, H2AC25, MTBP, VPS37A, GTPBP3, NOP53, IER2, FBXW11, VARS2, TMEM106C, GSTCD, BLCAP, RPL3, EIF2S1, C9orf85, S100PBP, LARP4, TMEM14C,
STK10, TNPO1, SLC35A3, PGGT1B, RHEBL1, SLC37A1, SPRYD4, VCPIP1, GPBP1, WHR1, STT3B, TMEM222, IARS1, PNRC2, CNOT3, MCM7, RPS3A, CA13, ENPP3, CDIN1, ZNF490, PTPN4, TPCN1, RPRD2, PRR11,
PSMC5, RNH1, DOCK9, HSD17B4, TNPO3, SZT2, CRAMP1, RAG1, WDR89, TMEM87A, GFM2, FAHD1, H2BC26, ITGB8, LRP6, ZNF791, WDR3, CHMP7, GOT1, PYROXD1, ARF6, PNPO, MZF1, NUP88, TLDC2,
ZNRD2, TXLNA, TYK2, TARDBP, ANO6, FNTB, PPP1R12B, POLR3A, TOM1L2, EXOC8, PPP1R13L, LPCAT3, KLHL26, TOMM40, ATF7IP, ETF1, HEATR5B, POLK, METTL25B, SLC52A3, NUP35, SSBP1, SF3B6, MTERF4, LZTS2,
MRPL18, SPNS1, WDR81, APBB3, CIMIP5, CDK4, ANKRD13D, SPRTN, HNRNPL, NAGK, BLOC1S2, ZDHHC6, KLHL7, CSTF1, CUL5, AZI2, SKA2, RTN4, NCAPD3, CDC6, WBP2, ATP8B1, RBM22, TMEM143, DDX46,
TTC5, TNFAIP8, H2BC4, ZCWPW2, SP8, MTHFR, ZSCAN22, RPS15, DNM2, RPAIN, GDAP2, UBE2W, TMEM179B, MPC2, SFXN5, STAT1, FBXL17, DOLPP1, RBBP4, DRC3, ATP6V1D, TYW5, IFT52, GTF2H4, SH2D6,
ZNF689, TCP1, PSMD3, AATF, NDUFA11, TFPT, DNAJB12, YARS1, HYPK, C19orf44, TARS2, PTCD3, SLC35B4, UBE2D2, CSNK1A1, NBR1, ATP5IF1, NPM1, NR4A2, CDK13, C5orf15, NCOA2, SLC25A35, IL23A, DCAF6,
DDX23, AP4M1, LPXN, RAD1, ZNF514, SWT1, FBRS, CDK12, PMS1, JPT1, EFCAB5, MED8, ESYT1, TMX1, COX19, ZNF397, PDE4A, TMEM165, PTPDC1, UGGT1, VMA22, ILF3, SH3D19, ISG20L2, IK,
CCND2, RBIS, ADPRM, ZNF23, ZHX1, RNF34, OSBPL3, ZNF2, NSMCE3, COX15, NDUFS6, CETN3, POLR3G, MIGA2, CHD1, NUP37, WDR36, RPL36, ZYX, POC1A, RSPH1, SNAPC5, TAF6L, CCT8, RALA,
H2AX, EOLA2, FTSJ3, RTRAF, UQCC5, MON1A, MRTFA, RPLP2, RPP14, TMEM177, CNOT7, PCNX4, MCTP2, EIF1AD, ACAT2, AMD1, FEM1A, KCNIP2, SETDB2, GPR108, PCGF1, BBS2, CCDC125, CHMP3, AP1G2,
DPM2, SCAMP2, STAT6, ENDOV, BAG6, PSMD12, CAB39L, TXN2, SERINC4, PBX1, SEC22C, PRPF31, UBAP2L, STX10, FOSB, CAST, THRAP3, FAM228B, USP54, CHD2, NARS1, ANKRD24, AKTIP, TNFSF9, RPS9,
RNF14, MLLT3, DNMT1, NAGA, SOD2, GOT2, TIPIN, NEIL1, TRDMT1, SLC12A9, MPND, CANX, SELENOI, PARK7, PHB1, TBK1, NUCLEOLIN, C15orf61, HMGXB3, YJU2, UFM1, AURKA, SAMD4B, SRCAP, ATG4C,
LASP1, H2AC6, PRKCI, ARL5A, C1orf216, STIL, TRA2A, BRPF1, ERCC6L2, JUP, FEM1B, ENO1, ZSCAN29, ZC3H10, COQ6, BRIX1, H4C1, CARS2, IQGAP1, NUP42, AKAP8L, SRSF10, DYRK2, FXR2, MRPS23,
TFAP2A, ZFP2, WBP1L, LAMP1, CUTC, H2AZ2, G3BP1, VTI1A, PIDD1, SGO2, ANP32E, TRNAU1AP, LTAP1, DNAI4, PABPN1, HYKK, HTD2, PEX39, ZDHHC5, RPL4, MPV17L2, RPS18, RAD51C, TBC1D2, HOMER1,
IMP4, PPIL2, ZNF77, SPG21, STOML2, HEMK1, KLHL20, DRC10, ZNF202, ABHD17B, ATAD2B, ERCC5, CPAP, WASF2, SLC35A4, SAE1, MPV17, SLC25A42, TSLIG2, HUS1, BANF1, KCTD21, TPGS1, PPAN, PPM1G,
UBE2Q1, XRCC2, TTC33, PRR4, TMEM18, MRPS27, MRPS15, KBTBD6, ORMDL1, POLR3D, UNC45A, MIA3, PRMT9, MYORG, RAD51, TUBGCP4, DCUN1D4, RBM39, AHCYL1, ADGRF3, PRR7, WDTC1, ELL3, EPRS1, SIRT6,
ID2, TRMT1L, CASP9, MBLAC2, IFT140, HEBP1, STX12, TMA16, ZWILCH, UBR4, INTS12, PMF1, HNF4G, PSMA5, POP7, C8orf44, UQCR10, VPS52, GOLGA5, SLC25A3, PPP5C, CERT1, CLCN6, LUC7L2, TRIP10,
AHNAK, ARIH2, MOSPD3, ODAD1, IER5, MRPL36, DNAJC16, PLBD1, MED23, ZMAT5, CHCHD3, PAN2, STAP2, C19orf38, MGRN1, EEF1AKMT1, RPS21, CTDP1, CALR3, ZNHIT1, NDUFA2, RNF123, TBC1D22A, SLC7A7, EXOC6B,
FUCA2, LENG8, KAT5, PPP1R18, ZNF687, ZFP91-CNTF, ZNF501, IFT70A, MRPL52, RPL9, MSL2
